Gene list: PMC9092267-mmc2.xlsx-Up Regulated Genes FC 2-EnsemblID
Species: Homo sapiens
Database: Enrichr library Rummagene signatures
Study: PMC9092267
Set type: gene sets mined from supplementary tables of open-access papers
Resource: https://rummagene.com/

Labelled up (1848):
ABCA8, ABCB1, ABCB9, ABCG2, ABHD11, ABHD14A, ABLIM3, ABRACL, ABT1, ABTB2, ACP3, ACP5, ACRV1, ACTN1, ACVR1B, ACYP2, ADAMTS1, ADAMTS5, ADAP1, ADAT3, ADCK5, ADCY6, ADGRE1, ADH5, ADM,
ADPRHL1, ADRB2, AGA, AGMAT, AGPAT2, AIM2, AJUBA, AK6, AKAP3, AKAP5, AKR1B1, ALDH16A1, ALDH1L2, ALDH2, ALG1, ALG14, ALG1L2, ALG5, ALG6, ALG8, ALKBH2, ALOX5AP, ALYREF, AMPD1, ANAPC11,
ANAPC13, ANG, ANGPTL1, ANKDD1B, ANKRD6, ANO10, ANP32E, ANTKMT, ANTXR2, ANXA1, ANXA2, ANXA2P2, ANXA5, AP1S1, AP1S2, AP2S1, AP5S1, APOBEC3B, APOBEC3D, APOBEC3F, APOBEC3G, APOBEC3H, APOBR, APOL6, APOM,
APOO, APRT, AQP3, AQP9, AR, ARF5, ARHGAP23, ARHGAP42, ARHGEF19, ARL3, ARMC6, ARPC1B, ARPC2, ARPC3, ARPC4, ARPC5L, ASF1A, ASGR1, ASNS, ASPA, ASPH, ASPHD2, ASRGL1, ASS1, ATAD3A,
ATAD3B, ATAD3C, ATG101, ATP10A, ATP5F1C, ATP5F1D, ATP5F1E, ATP5F1EP2, ATP5MC1, ATP5MC3, ATP5ME, ATP5MF, ATP5MG, ATP5MGL, ATP5MJ, ATP5MK, ATP5PB, ATP5PF, ATP5PO, ATP6V0B, ATP8B1, ATP9A, ATPSCKMT, AUNIP, AURKA,
AURKAIP1, AURKB, AVEN, AVPI1, AXDND1, B3GALT6, B3GLCT, B4GALNT4, B9D1, BAD, BAG1, BAG2, BANF1, BATF2, BCAR3, BCHE, BCL11A, BCL2A1, BCL2L11, BCL2L12, BCL6B, BFSP2, BHLHA15, BHLHE41, BICC1,
BICDL1, BID, BIK, BIRC5, BLM, BLOC1S1, BLOC1S4, BLVRB, BMI1, BMP6, BNIP1, BOLA2, BOLA2B, BOLA3, BOP1, BRIX1, BSPRY, BTG2, BTN1A1, BYSL, BZW1, C1D, C1GALT1, C1QBP, C1QL4,
C3AR1, CA11, CA13, CA2, CA8, CACNA1A, CACNB2, CACNB3, CADM1, CADPS2, CALHM1, CALHM3, CALHM6, CALM3, CAMK1, CAMK2D, CAMP, CASKIN2, CASP3, CASP6, CAVIN1, CAVIN2, CBR1, CBS, CBX2,
CBX3, CCDC12, CCDC124, CCDC152, CCDC167, CCDC198, CCDC51, CCDC71, CCDC80, CCDC85B, CCDC88A, CCL1, CCL18, CCL25, CCL3, CCL3L1, CCL3L3, CCL4, CCL4L1, CCL4L2, CCNA2, CCNB1, CCNB2, CCND3, CCR1,
CCR10, CCR2, CCR3, CCR5, CCR9, CCT2, CD101, CD14, CD180, CD1D, CD200R1, CD200R1L, CD276, CD2BP2, CD320, CD38, CD5L, CD79B, CDC20, CDC26, CDC45, CDC6, CDCA3, CDCA4, CDCA5,
CDCP1, CDH2, CDK1, CDK14, CDK2AP2, CDKN2A, CDKN2C, CDKN2D, CDKN3, CEBPB, CEMIP2, CEND1, CENPA, CENPM, CENPN, CENPQ, CENPS, CENPS-CORT, CENPU, CENPV, CENPW, CENPX, CEP55, CEP70, CERKL,
CES3, CFAP20, CFD, CFL1, CHAC1, CHAC2, CHAF1A, CHCHD1, CHCHD2, CHCHD2P9, CHCHD5, CHEK1, CHIA, CHMP4C, CHMP6, CHN1, CHODL, CHPF, CHRAC1, CHRNA10, CHST12, CHST15, CHST2, CHST7, CHURC1,
CIAO2B, CIAO3, CIP2A, CISD1, CISD2, CISD3, CISH, CKS1B, CKS2, CLDN11, CLEC2D, CLIC1, CLP1, CLPB, CLPP, CLTB, CLVS1, CMC2, CMPK2, CMTM8, CNBD1, CNGB3, CNIH4, CNKSR3, COA3,
COA4, COA6, COL1A2, COL9A3, COMMD3, COMMD3-BMI1, COMMD4, COMMD5, COMMD8, COMMD9, COMTD1, COPE, COPS9, COQ2, COQ3, CORO1A, COX5A, COX5B, COX6A1, COX6C, COX7A2, COX7A2P2, COX7B, COXFA4, COXFA4L2,
CPA4, CPXM2, CRADD, CREB3, CRELD2, CREM, CRHBP, CRIP1, CRIPT, CRLS1, CST3, CSTA, CTU1, CTU2, CTXN1, CUEDC1, CXCL13, CYB561D2, CYB5R4, CYBA, CYBB, CYC1, CYCS, CYP4V2, CYRIB,
CYSLTR2, DAAM2, DAD1, DBI, DBN1, DCAF13, DCBLD1, DCHS2, DCTN6, DCTPP1, DCUN1D5, DCXR, DDIAS, DDX39A, DDX49, DECR1, DENND5B, DEPDC1B, DERL2, DERL3, DESI1, DGCR6, DGCR6L, DGKG, DHFR,
DHFR2, DHRS3, DHRS9, DIPK1A, DIXDC1, DLG3, DLGAP1, DLGAP5, DMAC1, DNAH8, DNAJB11, DNAJC1, DNAJC12, DNAJC15, DNAJC19, DNAJC22, DNAJC30, DNAJC5B, DNAJC6, DNAJC8, DNLZ, DNPH1, DNTTIP1, DOCK3, DOHH,
DPP3, DRAP1, DSCC1, DTD1, DTD2, DTHD1, DTYMK, DUS3L, DUSP12, DUSP23, DUSP5, DUT, DYNLL1, E2F1, E2F2, EAF2, EBNA1BP2, EBP, EBPL, ECE2, ECHDC1, ECSIT, EDF1, EDIL3, EDN1,
EDNRB, EEF1AKMT1, EEF1E1, EEF2KMT, EFNA4, EFR3B, EGFL6, EGLN3, EHF, EID2, EIF1AX, EIF1AY, EIF2B2, EIF4EBP1, EIF5A, EIF5AL1, EIF6, ELAC1, ELAVL2, ELAVL4, ELL2, ELOB, ELOC, ELOVL2, ELOVL7,
ELP6, EMC10, EMC6, EMG1, EMILIN1, ENAM, ENDOD1, ENG, ENSA, ENY2, EPB41L4A, EPHA2, EPHA4, EPHX3, ERBB4, ERC2, ERCC6L, ERH, ERICH2, ERICH3, ERICH5, ERMN, ERP29, ESPNL, ESR2,
ETV2, EVI2A, EXOSC3, EXOSC4, EXOSC8, EYA1, EYA4, F12, F2R, F2RL1, FA2H, FAAP20, FABP5, FABP5P3, FABP6, FADD, FAIM, FAM107B, FAM13C, FAM174C, FAM222A, FAM229B, FAM78B, FAM86B1, FAM86B2,
FAM89B, FANCC, FANCF, FAP, FAR2, FARS2, FARSA, FBL, FBLN5, FBXL15, FBXL6, FBXO2, FBXO4, FBXO5, FBXO6, FCAMR, FCER1G, FCRL1, FCRL2, FCRL3, FCRL5, FCRLA, FCRLB, FDX1, FDXACB1,
FEN1, FERMT3, FEZ1, FGF8, FGFBP3, FGL2, FIBP, FIS1, FJX1, FKBP11, FKBP1B, FKBP2, FKBP7, FKBPL, FLT1, FNIP2, FOXC1, FOXF2, FOXP2, FRK, FRMD3, FRMD5, FSD1, FTH1, FUOM,
FXN, FZD1, GABRA4, GADD45GIP1, GALK1, GALNT3, GALNT5, GALNTL6, GALR2, GAP43, GAR1, GAS2, GBP1, GBP2, GBP3, GBP5, GCAT, GCDH, GCNT4, GCSH, GDA, GDAP1, GEMIN2, GEMIN6, GEMIN7,
GET3, GFER, GFI1, GFOD2, GFUS, GGH, GINS2, GINS3, GIPC1, GIPC2, GJA3, GLI1, GLIPR2, GLIS3, GLMN, GLRX, GLRX2, GLRX5, GLYCTK, GMDS, GMFG, GMNN, GMPPA, GMPPB, GMPR,
GNAL, GNAZ, GNB1L, GNB4, GNG11, GNG8, GON7, GPAT3, GPATCH4, GPN3, GPR160, GPR161, GPR162, GPR82, GPR85, GPRC5D, GPRIN1, GPT2, GRAP, GRAPL, GREM2, GRM8, GRWD1, GSDMD, GSTO1,
GSX2, GTF2A2, GTF2E2, GTF2F2, GTF3A, GTF3C6, GTPBP8, GTSF1L, GUK1, GZMB, GZMH, H1-10, H1-2, H1-5, H2AC20, H2AC4, H2AC7, H2AC8, H2AX, H2AZ1, H2AZ2, H2BC11, H2BC13, H2BC5, H3-3A,
H3-5, H3C13, H3C14, H3C15, H4C1, H4C11, H4C12, H4C13, H4C14, H4C15, H4C16, H4C2, H4C3, H4C4, H4C5, H4C6, H4C8, H4C9, HACD1, HAGHL, HAPLN1, HAPLN3, HASPIN, HAT1, HAUS1,
HAUS8, HBB, HBD, HCAR2, HCAR3, HDDC3, HDGFL1, HELLS, HES6, HGF, HID1, HIGD1A, HILPDA, HINT2, HIP1R, HIRA, HMBS, HMG20B, HMGB1, HMGB2, HMGB3, HMGN1, HMGN2, HMGN5, HMMR,
HMOX2, HNF1B, HNRNPAB, HNRNPM, HOXB2, HOXB5, HOXB6, HOXB7, HPDL, HPGDS, HPSE, HRAS, HS2ST1, HSBP1, HSD17B10, HSDL1, HSP90B1, HSP90B2P, HSPA12B, HSPA5, HSPBP1, HYAL2, IBA57, IDH1, IDO1,
IER3IP1, IFI27, IFI27L1, IFI27L2, IFI35, IFI44, IFIT1, IFIT1B, IFITM1, IFITM2, IFITM3, IFNG, IFT46, IFTAP, IGSF8, IL10, IL12A, IL12RB1, IL17A, IL17RE, IL18, IL19, IL1RAPL2, IL6, ILF2,
IMMP1L, IMP3, IMPDH1, INHBE, INIP, INKA1, INPP5J, INSIG1, IPCEF1, IRF7, IRS1, ISCA2, ISG15, ISG20, ISL2, ISM1, ISOC2, ITGA11, ITGAE, ITGB1BP1, ITGB3BP, ITGB8, ITM2B, ITM2C, ITPA,
ITPKA, JAKMIP2, JAM3, JAML, JCHAIN, JDP2, JOSD2, JPT1, JSRP1, JUP, KBTBD3, KBTBD8, KCNA2, KCNA3, KCNK1, KCNK13, KCNK2, KCNK6, KCNQ2, KCNQ5, KCNRG, KCTD12, KHDRBS2, KHK, KIAA0040,
KIF22, KIF2C, KIF3C, KIF4A, KIF4B, KIF6, KIF9, KIFC1, KISS1R, KLF2, KLHDC7B, KLHL13, KLKB1, KPNA2, KPTN, KREMEN2, LAG3, LAGE3, LAMB2, LAMP5, LAMTOR1, LAMTOR2, LAMTOR4, LANCL2, LAP3,
LAPTM4B, LARGE2, LCTL, LDLRAP1, LENG1, LGALS3BP, LHFPL3, LIMD2, LIN7A, LIPT2, LLGL1, LLGL2, LMAN2, LMNB1, LMO2, LMO3, LMO4, LMTK3, LNP1, LOX, LOXL2, LPAR6, LRMDA, LRP2, LRR1,
LRRC1, LRRC14B, LRRC20, LRRC31, LRRC45, LRRC4C, LRRC61, LRRC8D, LRRIQ3, LRRIQ4, LRRK2, LSM10, LSM3, LSM4, LSM5, LSM6, LSM7, LTB, LXN, LY6E, LYL1, LYRM4, MAB21L1, MACC1, MACIR,
MACROD2, MAD2L1, MAD2L1BP, MAD2L2, MAF, MAGEH1, MAGIX, MAGOH, MAGOHB, MAIP1, MALRD1, MAN2A1, MANF, MAP1B, MAP2K6, MAPKAPK3, MARK1, MATK, MBD3, MBLAC1, MCAT, MCM10, MCM3, MCM4, MCM5,
MCRIP1, MCRIP2, MCTP2, MCTS1, MCUB, ME1, MEA1, MED11, MED30, MED31, MED6, MEI1, MEIS2, MELK, MESD, MESP1, MEST, METRN, METTL25, METTL27, MEX3D, MFAP2, MGMT, MICOS10, MICOS13,
MICU2, MILR1, MIS18A, MIX23, MIXL1, MKKS, MKRN3, MMP7, MNAT1, MND1, MNDA, MNX1, MOB3B, MOCS1, MOG, MON1A, MOSPD3, MOXD1, MPC2, MPDU1, MPG, MPP1, MPV17L2, MPZ, MRGBP,
MRGPRX2, MRGPRX3, MRM1, MRM3, MRPL1, MRPL11, MRPL12, MRPL13, MRPL14, MRPL15, MRPL17, MRPL18, MRPL20, MRPL21, MRPL22, MRPL23, MRPL24, MRPL27, MRPL28, MRPL34, MRPL36, MRPL37, MRPL4, MRPL40, MRPL41,
MRPL44, MRPL46, MRPL47, MRPL48, MRPL51, MRPL52, MRPL54, MRPL57, MRPL58, MRPS12, MRPS14, MRPS15, MRPS18A, MRPS18C, MRPS2, MRPS22, MRPS23, MRPS26, MRPS28, MRPS31, MRPS33, MRPS34, MRPS6, MRPS9, MRTO4,
MSC, MSL3, MSRB1, MTCH2, MTDH, MTFR2, MTG1, MTLN, MTRES1, MTSS1, MTTP, MUC13, MYBL2, MYBPC2, MYCBP, MYDGF, MYF6, MYH7, MYL4, MYL6, MYLK2, MYO5A, MYOF, MZB1, NAA10,
NAA11, NAA38, NABP2, NAGS, NANS, NAP1L5, NAPRT, NAPSA, NAT14, NAV1, NCAM2, NCAPG, NCAPH2, NCBP2AS2, NCF4, NCOA1, NDC80, NDFIP1, NDUFA11, NDUFA12, NDUFA6, NDUFA8, NDUFAB1, NDUFAF1, NDUFAF2,
NDUFAF4, NDUFAF8, NDUFB1, NDUFB2, NDUFB3, NDUFB6, NDUFB7, NDUFB9, NDUFC2, NDUFC2-KCTD14, NDUFS3, NDUFS5, NDUFS6, NECAB1, NEDD8, NEIL3, NETO2, NEXN, NFIB, NFKBIB, NGLY1, NHP2, NIFK, NINL, NLRP2,
NLRP7, NMB, NME1, NME7, NMRAL1, NMRK1, NOC4L, NOL7, NOP10, NOP16, NOSIP, NOVA1, NPAS4, NPM3, NQO1, NRGN, NRL, NRP1, NSMCE2, NSMCE4A, NT5C, NT5C1A, NT5C3A, NTHL1, NTMT1,
NTN1, NTS, NUBP2, NUCB2, NUDT1, NUDT14, NUDT4, NUF2, NUGGC, NUP35, NUP37, NUTF2, NXPH4, NXT1, OASL, OAZ1, ODC1, OGG1, OIP5, OLFML1, OLR1, OR2B6, ORC1, OSBPL6, OSTC,
OTOGL, OTX1, OXCT2, OXSM, P2RX1, P2RX5, P2RY1, PA2G4, PAFAH1B3, PAGR1, PAK3, PAQR4, PARD6A, PARK7, PARL, PARP12, PAX3, PAX8, PAXX, PBK, PCBD2, PCBP3, PCDH18, PCDHGA1, PCDHGA2,
PCED1B, PCK2, PCLAF, PCMT1, PCOLCE, PDCD1, PDCL3, PDE10A, PDE3B, PDE8B, PDF, PDGFB, PDGFD, PDIA4, PDLIM2, PDSS1, PELI2, PES1, PFDN1, PFDN4, PFDN6, PGM2L1, PHB1, PHETA2, PHF14,
PHF23, PHF5A, PHGDH, PHYHIPL, PI4K2B, PIERCE2, PIGR, PIGW, PIK3R3, PIMREG, PIN1, PIN4, PINX1, PIR, PITX1, PKM, PKMYT1, PLAC1, PLAC8, PLAC8L1, PLCB4, PLD4, PLEKHA7, PLEKHB1, PLEKHG5,
PLEKHH3, PLEKHJ1, PLEKHO1, PLG, PLK1, PLK4, PLS1, PLSCR1, PLXDC2, PMF1, PMF1-BGLAP, PMM1, PMVK, PNCK, PNO1, PNP, POC1A, POLE2, POLE4, POLR1C, POLR1G, POLR2G, POLR2H, POLR2J, POLR2J2,
POLR2J3, POLR2L, POLR3B, POLR3H, POMC, POMGNT2, POMP, POP1, POP4, POP5, POP7, PPARG, PPCDC, PPIA, PPIB, PPIL1, PPM1E, PPP1R14B, PPP1R16A, PPP2R1B, PPP2R3A, PPP3CA, PPP4C, PPP4R4, PRADC1,
PRCP, PRDM1, PRDM13, PRDX2, PRDX4, PRDX5, PRELID1, PRELID2, PRICKLE1, PRKCI, PRL, PRMT1, PROCR, PRR19, PRR7, PRSS21, PSAT1, PSMA1, PSMA2, PSMA3, PSMA4, PSMA7, PSMA8, PSMB1, PSMB3,
PSMB6, PSMB8, PSMB9, PSMC2, PSMC3, PSMD13, PSMD14, PSMD8, PSME2, PSMG1, PSMG3, PSRC1, PSTPIP1, PTAFR, PTCHD1, PTGER2, PTHLH, PTMA, PTMS, PTPA, PTPRG, PTPRK, PTPRN2, PTPRQ, PTRH2,
PTRHD1, PTS, PUDP, PUF60, PUS1, PUSL1, PXDN, PXMP2, PYCARD, PYCR3, PYHIN1, PYM1, QDPR, QPCT, R3HCC1, RAB30, RAB33A, RAB5IF, RABAC1, RABEPK, RABIF, RAC3, RAD51, RALGPS2, RAMAC,
RAMACL, RAN, RANBP1, RAPGEF5, RASAL2, RASGEF1A, RASGRF2, RASGRP3, RASL12, RASSF6, RB1, RBKS, RBM42, RBM4B, RBM7, RBPJL, RBX1, RCBTB2, RCC1, RCN3, RDH14, RECQL4, RELL2, RETREG1, REX1BD,
RFC3, RFC4, RFX2, RGCC, RHCE, RHCG, RHD, RIDA, RLN1, RLN2, RNASEH2A, RNASEH2B, RNASEH2C, RND3, RNF157, RNF170, RNF180, RNF212, RNF217, RNF25, ROBO3, ROMO1, ROPN1L, RPA3, RPF2,
RPIA, RPL13A, RPL22L1, RPP25L, RPP40, RPS12, RPS19BP1, RPS21, RPS4X, RPS9, RPUSD1, RRAGD, RRAS, RRM2, RRP7A, RRP7BP, RRP9, RRS1, RSAD2, RSPH1, RSPH14, RTKN2, RTN2, RTN4IP1, RTP4,
RUFY4, RUMY1, RUMY2, RUMY3, RUMY4, RUSC2, RUVBL2, RWDD2B, S100A10, S100Z, S1PR4, SAAL1, SAC3D1, SAMD7, SAMHD1, SAP30, SAPCD2, SASH1, SAYSD1, SCAMP5, SCAND1, SCIN, SCML4, SCN3A, SCN9A,
SDF2L1, SDHAF1, SDHAF2, SDHAF3, SDSL, SEC11C, SEC61B, SEC61G, SELENOK, SELENOM, SELENOP, SELENOW, SELL, SEMA3D, SEMA3E, SEPHS1, SEPTIN4, SERF2, SERPINB1, SERPIND1, SERPING1, SERTM2, SETMAR, SF3B5, SF3B6,
SFXN2, SFXN4, SGIP1, SGO1, SH2B2, SH2D1A, SH3BGRL2, SHCBP1, SHISA3, SHISA8, SHMT2, SHOX2, SHPK, SHROOM3, SIAH2, SIGIRR, SIRT6, SIT1, SIVA1, SIX1, SKA1, SKA2, SKA3, SLC16A10, SLC16A6,
SLC18B1, SLC19A1, SLC25A10, SLC25A19, SLC25A5, SLC27A4, SLC27A5, SLC2A13, SLC2A5, SLC2A8, SLC33A2, SLC35B1, SLC35E4, SLC38A5, SLC39A3, SLC39A4, SLC44A1, SLC4A10, SLC51B, SLC52A1, SLC52A2, SLC6A8, SLC6A9, SLC7A11, SLC7A5,
SLCO2B1, SLFN12, SLFN12L, SLIRP, SLX9, SMN1, SMN2, SMPDL3A, SNAI3, SNRNP25, SNRNP27, SNRPB, SNRPB2, SNRPC, SNRPD1, SNRPD2, SNRPE, SNRPF, SNRPG, SNRPGP15, SNTB1, SNX18, SNX24, SNX3, SOCS2,
SORT1, SOX4, SP140, SP140L, SPA17, SPAG6, SPATA2L, SPATA45, SPATS2L, SPC24, SPC25, SPCS2, SPIC, SPNS2, SPNS3, SPOCK3, SPON2, SPRN, SPRY4, SPRYD3, SPRYD4, SPTA1, SPTBN2, SPTBN5, SPTSSB,
SRD5A3, SRM, SRMS, SRP19, SRP9, SRPK3, SRPRB, SRPX, SRSF1, SRSF3, SS18L2, SSBP1, SSC4D, SSNA1, SSR2, SSR4, ST14, ST3GAL4, ST3GAL5, ST6GALNAC3, ST8SIA5, STAMBPL1, STC2, STEAP1, STEAP1B,
STEAP2, STMN1, STUB1, STXBP6, STYK1, SUB1, SUCNR1, SUPT3H, SURF2, SUV39H1, SVBP, SVIL, SYCE3, SYCP2L, SYK, SYNGR3, SYTL3, TACC3, TADA3, TAF12, TAF1B, TAFA2, TALDO1, TASL, TBCB,
TBL1X, TBL1Y, TBX15, TBX21, TCERG1L, TCL1A, TECTA, TEDC1, TEDC2, TENT5C, TEX264, TFB1M, TG, TGFBR3, TGIF1, TGM3, THAP12, THAP7, THEMIS, THOC6, TIMD4, TIMM10, TIMM13, TIMM17A, TIMM17B,
TIMM8A, TIMM8B, TINAG, TIPIN, TK1, TLNRD1, TLR2, TLR4, TM7SF2, TMA7, TMA7B, TMC5, TMCO1, TMED1, TMED9, TMEM102, TMEM109, TMEM119, TMEM126A, TMEM126B, TMEM132A, TMEM141, TMEM145, TMEM154, TMEM156,
TMEM160, TMEM163, TMEM191B, TMEM191C, TMEM198, TMEM208, TMEM223, TMEM243, TMEM256, TMEM258, TMEM52B, TMEM53, TMEM70, TMEM9, TMSB10, TMSB15A, TMSB4X, TMTC1, TNFAIP8, TNFRSF17, TNFSF10, TNFSF11, TNFSF4, TNNI2, TNS3,
TOE1, TOMM40, TOMM40L, TOP1MT, TOR2A, TOX3, TPD52L1, TPGS1, TPK1, TPRKB, TPST2, TPTE, TPTE2, TRAM1L1, TRAPPC2, TRAPPC2L, TRAPPC4, TRAT1, TRIB1, TRIB3, TRIM2, TRIM21, TRIM31, TRIM61, TRIM63,
TRIM69, TRIP13, TRIR, TRMO, TRMT10A, TRMT10C, TRMT112, TRMT61A, TRNP1, TRPC1, TRPS1, TRUB2, TSEN15, TSEN54, TSFM, TSLIG1, TSLP, TSPAN9, TSR3, TSSC4, TST, TSTD1, TTC1, TTC5, TUBA1A,
TUBA1B, TUBA4A, TUBB4B, TUSC2, TWF2, TXN, TXN2, TXNDC17, TXNDC5, TXNDC9, TXNL4A, TYROBP, TYRP1, UBALD2, UBE2C, UBE2E1, UBE2F, UBE2J1, UBE2M, UBE2N, UBE2NL, UBE2S, UBE2T, UBE3D, UBL5,
UBXN8, UCHL1, UCHL3, UGT8, UHRF1, ULK4, UNC13B, UNC93B1, UPP1, UQCC2, UQCC3, UQCC4, UQCR11, UQCRFS1, UQCRFS1P1, UQCRQ, USP44, USP6NL, UTP3, VAMP8, VASN, VASP, VNN1, VPREB3, VPS29,
VPS37B, WARS1, WASHC3, WDR18, WDR4, WDR41, WFDC2, WNT10A, WNT3, WWOX, WWTR1, XBP1, XCR1, XK, XKRX, XPNPEP2, XRCC4, XTBD1, YARS2, YDJC, YEATS4, YIF1B, ZBP1, ZBTB17, ZBTB42,
ZDHHC15, ZFAND2B, ZNF205, ZNF22, ZNF239, ZNF428, ZNF467, ZNF503, ZNF511, ZNF524, ZNF653, ZNF688, ZNF697, ZNF704, ZNF771, ZNF787, ZNF831, ZNF880, ZNHIT2, ZNRD2, ZSWIM7, ZWILCH, ZWINT
